# Vdr

Organism: Mus musculus
Source: miEAA, TransmiR Transcription factors precursor

microRNAs (347):
mmu-let-7a-2, mmu-let-7b, mmu-let-7c-2, mmu-mir-100, mmu-mir-101a, mmu-mir-101c, mmu-mir-103-1, mmu-mir-106b, mmu-mir-107, mmu-mir-1191a, mmu-mir-1192, mmu-mir-12178, mmu-mir-12184, mmu-mir-12185, mmu-mir-12186, mmu-mir-12187, mmu-mir-12191, mmu-mir-12192, mmu-mir-12193, mmu-mir-12194, mmu-mir-12196, mmu-mir-12197, mmu-mir-12198, mmu-mir-12201, mmu-mir-1249,
mmu-mir-125b-1, mmu-mir-126b, mmu-mir-1271, mmu-mir-128-1, mmu-mir-1291, mmu-mir-132, mmu-mir-139, mmu-mir-143, mmu-mir-145a, mmu-mir-146b, mmu-mir-148b, mmu-mir-182, mmu-mir-183, mmu-mir-1839, mmu-mir-185, mmu-mir-186, mmu-mir-1893, mmu-mir-1894, mmu-mir-1898, mmu-mir-1901, mmu-mir-1907, mmu-mir-191, mmu-mir-1929, mmu-mir-1930, mmu-mir-1931,
mmu-mir-1932, mmu-mir-1933, mmu-mir-1936, mmu-mir-1938, mmu-mir-194-1, mmu-mir-1941, mmu-mir-1945, mmu-mir-1949, mmu-mir-1956, mmu-mir-1958, mmu-mir-195a, mmu-mir-1960, mmu-mir-1962, mmu-mir-1964, mmu-mir-196a-2, mmu-mir-196b, mmu-mir-1970b, mmu-mir-1970c, mmu-mir-1981, mmu-mir-1982, mmu-mir-199a-1, mmu-mir-199a-2, mmu-mir-200a, mmu-mir-200b, mmu-mir-203,
mmu-mir-203b, mmu-mir-207, mmu-mir-210, mmu-mir-212, mmu-mir-214, mmu-mir-215, mmu-mir-21a, mmu-mir-22, mmu-mir-23b, mmu-mir-24-1, mmu-mir-25, mmu-mir-26a-2, mmu-mir-26b, mmu-mir-27b, mmu-mir-28a, mmu-mir-29b-2, mmu-mir-29c, mmu-mir-301a, mmu-mir-3057, mmu-mir-3064, mmu-mir-3068, mmu-mir-3071, mmu-mir-3073b, mmu-mir-3074-2, mmu-mir-3076,
mmu-mir-3077, mmu-mir-3082, mmu-mir-3083b, mmu-mir-3084-1, mmu-mir-3084-2, mmu-mir-3088, mmu-mir-3089, mmu-mir-3091, mmu-mir-3092, mmu-mir-3094, mmu-mir-3095, mmu-mir-3097, mmu-mir-30a, mmu-mir-30c-1, mmu-mir-30e, mmu-mir-3100, mmu-mir-3103, mmu-mir-320, mmu-mir-326, mmu-mir-331, mmu-mir-338, mmu-mir-339, mmu-mir-343, mmu-mir-3473d, mmu-mir-3473e,
mmu-mir-3473f, mmu-mir-3473g, mmu-mir-3535, mmu-mir-3569, mmu-mir-361, mmu-mir-378a, mmu-mir-3968, mmu-mir-3971, mmu-mir-425, mmu-mir-429, mmu-mir-483, mmu-mir-497a, mmu-mir-5100, mmu-mir-5103, mmu-mir-5104, mmu-mir-5104b, mmu-mir-5110, mmu-mir-5112, mmu-mir-5113, mmu-mir-5114, mmu-mir-5118, mmu-mir-5122, mmu-mir-5123, mmu-mir-5124a, mmu-mir-5125,
mmu-mir-5131, mmu-mir-5133, mmu-mir-5136, mmu-mir-546, mmu-mir-5615-1, mmu-mir-5615-2, mmu-mir-5618, mmu-mir-5619, mmu-mir-5620, mmu-mir-5622, mmu-mir-5624, mmu-mir-5625, mmu-mir-5627, mmu-mir-574, mmu-mir-6236, mmu-mir-6346, mmu-mir-6349, mmu-mir-6351, mmu-mir-6359, mmu-mir-6361, mmu-mir-6369, mmu-mir-6371, mmu-mir-6374, mmu-mir-6387, mmu-mir-6391,
mmu-mir-6394, mmu-mir-6398, mmu-mir-6399, mmu-mir-6400, mmu-mir-6404, mmu-mir-6407, mmu-mir-6418, mmu-mir-6516, mmu-mir-6539, mmu-mir-6541, mmu-mir-6546, mmu-mir-664, mmu-mir-669n, mmu-mir-671, mmu-mir-677, mmu-mir-681, mmu-mir-684-2, mmu-mir-688, mmu-mir-6897, mmu-mir-6898, mmu-mir-6899, mmu-mir-6900, mmu-mir-6904, mmu-mir-6905, mmu-mir-6907,
mmu-mir-6908, mmu-mir-6909, mmu-mir-6910, mmu-mir-6911, mmu-mir-6913, mmu-mir-6917, mmu-mir-6919, mmu-mir-6921, mmu-mir-6922, mmu-mir-6925, mmu-mir-6926, mmu-mir-6927, mmu-mir-6931, mmu-mir-6935, mmu-mir-6937, mmu-mir-6940, mmu-mir-6942, mmu-mir-6946, mmu-mir-6947, mmu-mir-6948, mmu-mir-695, mmu-mir-6950, mmu-mir-6953, mmu-mir-6955, mmu-mir-6958,
mmu-mir-6959, mmu-mir-6960, mmu-mir-6961, mmu-mir-6963, mmu-mir-6966, mmu-mir-6967-1, mmu-mir-6967-2, mmu-mir-6968, mmu-mir-697, mmu-mir-6970, mmu-mir-6971, mmu-mir-6972, mmu-mir-6975, mmu-mir-6978, mmu-mir-6979, mmu-mir-698, mmu-mir-6982, mmu-mir-6984, mmu-mir-6985, mmu-mir-6987, mmu-mir-6988, mmu-mir-6990, mmu-mir-6991, mmu-mir-6992, mmu-mir-6993,
mmu-mir-6996, mmu-mir-6997, mmu-mir-6998, mmu-mir-7001, mmu-mir-7002, mmu-mir-7004, mmu-mir-7009, mmu-mir-701, mmu-mir-7011, mmu-mir-7012, mmu-mir-7014, mmu-mir-7016, mmu-mir-7019, mmu-mir-702, mmu-mir-7022, mmu-mir-7024, mmu-mir-7025, mmu-mir-7026, mmu-mir-7027, mmu-mir-7028, mmu-mir-7029, mmu-mir-7031, mmu-mir-7035, mmu-mir-7036b, mmu-mir-7037,
mmu-mir-7038, mmu-mir-7039, mmu-mir-704, mmu-mir-7041, mmu-mir-7042, mmu-mir-7044, mmu-mir-7045, mmu-mir-7048, mmu-mir-7051, mmu-mir-7052, mmu-mir-7053, mmu-mir-7054, mmu-mir-7059, mmu-mir-706, mmu-mir-7061, mmu-mir-7065, mmu-mir-7067, mmu-mir-7068, mmu-mir-707, mmu-mir-7079, mmu-mir-708, mmu-mir-7082, mmu-mir-7085, mmu-mir-7088, mmu-mir-7089,
mmu-mir-709, mmu-mir-7092, mmu-mir-7115, mmu-mir-7116, mmu-mir-7118, mmu-mir-719, mmu-mir-7212, mmu-mir-7220, mmu-mir-7227, mmu-mir-7233, mmu-mir-7237, mmu-mir-7240, mmu-mir-7578, mmu-mir-761, mmu-mir-7648, mmu-mir-7650, mmu-mir-7652, mmu-mir-7653, mmu-mir-7657, mmu-mir-7659, mmu-mir-7660, mmu-mir-7661, mmu-mir-7663, mmu-mir-7665, mmu-mir-7667,
mmu-mir-7668, mmu-mir-7671, mmu-mir-7674, mmu-mir-7678, mmu-mir-7681, mmu-mir-7687, mmu-mir-7a-1, mmu-mir-802, mmu-mir-8092, mmu-mir-8093, mmu-mir-8094, mmu-mir-8098, mmu-mir-8101, mmu-mir-8103, mmu-mir-8105, mmu-mir-8107, mmu-mir-8115, mmu-mir-8116, mmu-mir-8120, mmu-mir-92b, mmu-mir-93, mmu-mir-96
